GO term: ATP-dependent FeS chaperone activity
Species: Aspergillus nidulans FGSC A4
Database: Gene Ontology annotations
Description: Binding to and delivering metal ions to a target protein, driven by ATP hydrolysis.
Identifier: GO:0140663
Synonyms: ATP-dependent FeS carrier activity
Parent terms: is a metallochaperone activity; is a ATP-dependent activity
Aspect: molecular function
Evidence codes: IEA electronic annotation

Genes annotated directly (3):
- cfd1: enables, IEA
- nbp35 (Fe-S cluster-binding ATPase): enables, IEA
- ANIA_07525 (Mrp/NBP35 family ATP-binding protein): enables, IEA
